# RFX4 (regulatory factor X4)

Organism: Homo sapiens
Source: ChEA3 tissue library, innate immunity
Content: genes co-expressed with the factor in samples of this tissue

Co-expressed genes (300):
ZIC1, NPAS3, CDH2, LRRN1, CTNND2, VANGL2, GPM6B, FAM171A1, PFN2, GRIA1, MAPK10, NFIA, PAX3, GPM6A, IRX2, POU3F3, SLC35F1, DCLK2, TUBB2B, CACHD1, FEZ1, GRIA3, SCHIP1, DDAH1, MAP6,
CRB2, SEMA6A, KIF21A, SOX1, ZIC2, PPFIA2, FIBIN, JAM2, NADK2, PDZRN3, TCAF1, MN1, KIAA1549L, NCAM2, MAGI1, NEO1, GRIA4, SNAP91, SOX11, DACH1, NUDT11, ABI2, NAP1L3, NOVA1, ZNF536,
CRMP1, ADGRB3, WNT3, RCN2, NMNAT2, RUNX1T1, POU3F2, FNBP1L, POU3F4, ANK2, EFNB3, RCOR2, HTATSF1, BCHE, KIAA0408, SOX9, NREP, ZIC4, GNG2, CRISPLD1, ARHGAP21, ST8SIA1, PTPRD, DPP10, GDPD2,
PAM, MAP9, MEGF10, MYH10, CTNNA2, ADGRL2, HMGN1, NLGN3, STOX2, CHL1, EBF2, SMARCA1, AUTS2, IL17RD, CASK, DCLK1, RBFOX2, NTM, SLAIN1, PTN, SRGAP3, CPE, MORN4, CD24, FGF11,
KIF3A, SNCAIP, ROBO2, ST8SIA2, NLGN4X, NFIB, LDB2, NOL4, LRRC7, SYT11, LYPD1, RAB6B, DPYSL3, RP3-403A15.5, MEX3A, CXADR, ELAVL2, DZIP1, TMEM178B, KIAA1549, FAT3, SERTAD4, NDRG4, DCX, PAK3,
HSDL1, IGDCC4, NRG3, EN1, CACNA2D1, B3GALNT1, TMEM132C, PCDH10, USP22, KIF26B, RBFOX1, WNT7A, PGAP4, ROBO1, LRRN3, SALL2, MAP2, CDO1, ZNF711, TMEM47, GOLGA2P10, PPP1R3C, RGMB, ADGRL3, TMEM35A,
SOBP, NDFIP1, CBX1, PCDHB2, CDH13, DLG2, NOVA2, MID1, SGCB, TJP1, AQP4, PGAP1, DAB1, FZD3, TSPAN5, ARHGEF25, CSRNP3, MTURN, CASD1, CLIP3, ID4, RP11-382A20.3, SIX2, SCD5, NAP1L1,
SORBS1, ZNF423, EBF3, DPYSL5, KIF5A, PNMA8A, CASTOR3P, PDE9A, WNK3, TENM3, ZIC3, GPR161, LRATD1, PPP2R2B, TRAM1L1, ARK2C, NSG2, PHF21B, FAM171B, APLP1, TENM2, CCDC184, NRXN1, RCN1, KIF5C,
TUSC3, NCAN, TMEFF1, CBY1, CNN3, TTC3, MYEF2, SDK1, DBN1, SV2A, PNMA2, IRX1, CETN2, GLI3, PJA1, RAB3C, REEP1, POU4F1, ADCYAP1R1, PRR36, MAGEF1, ELAVL4, DLG5, TMTC4, BOC,
TSPAN6, NETO2, PKIA, TUB, ZNF532, PCDHGB6, FABP7, ABAT, TRIM2, LRRIQ1, TFAP2B, SPTBN1, PARD3B, GYG2, EFNB2, ASXL3, RFX3, NR2F2, SYT1, FIGN, PLCH1, NUDT3, ADCYAP1, FSTL5, ACSS3,
SYT13, AGAP1, CXXC4, NOS1AP, PCDH7, PIP4K2B, NHLH2, CACNG4, SCN3B, SEPTIN3, MBOAT2, KLHDC8A, AKAP6, ELMOD1, TRIM9, SLC17A6, PON2, MCF2L, LSM14A, CNTN1, PCDHB10, GPRASP1, KCNQ2, FRRS1L, SOX4,
MYT1L, MAGI3, NUDT10, EPB41L4B, FMN2, PPP1R9A, FLRT3, PCDHGB7, GRIA2, GNAO1, KAZN, ANKRD50, BNIP3, COL4A5, NYAP1, KIF3C, DLG3, DNER, DAB2IP, SCN3A, NAP1L2, STMN2, NAPB, JPH4, TCEAL4
